GO term: negative regulation of cornification
Species: Macaca mulatta
Database: Gene Ontology annotations
Description: Any process that stops, prevents or reduces the frequency, rate or extent of cornification.
Identifier: GO:1905716
Synonyms: down regulation of cornification; down-regulation of cornification; downregulation of cornification
Parent terms: is a negative regulation of programmed cell death; is a regulation of cornification
Regulates: negatively regulates cornification
Aspect: biological process
Evidence codes: IEA electronic annotation

Genes annotated directly (1):
- CDSN (corneodesmosin): involved in, IEA
